# NrCAM interactions

Organism: Homo sapiens
Source: Harmonizome dataset Reactome Pathways 2014
Set type: pathway

Genes (7):
- ANK1 (ankyrin 1)
- CNTN2 (contactin 2)
- DLG1 (discs large MAGUK scaffold protein 1)
- DLG3 (discs large MAGUK scaffold protein 3)
- DLG4 (discs large MAGUK scaffold protein 4)
- NRCAM (neuronal cell adhesion molecule)
- NRP2 (neuropilin 2)

Link: http://www.reactome.org/PathwayBrowser/#/R-HSA-447038
